# primary autosomal dominant microcephaly 18

Organism: Homo sapiens
Source: Alliance of Genome Resources disease annotations
Evidence codes: IAGP association of genotype and phenotype; IEA electronic annotation

A primary microcephaly that has material basis in heterozygous mutation in the WDFY3 gene on chromosome 4q21.

Associated genes (2):
- WDFY3 (WD repeat and FYVE domain containing 3): implicated, IAGP | implicated via orthology, IEA based on bchs (Dme)
- WDFY4 (WDFY family member 4): implicated via orthology, IEA based on bchs (Dme)

Identifier: DOID:0070295
Synonyms: MCPH18; WDFY3-related disorder
Parent terms: is a autosomal dominant primary microcephaly
